# mir217

Organism: Homo sapiens
Source: Harmonizome dataset GeneRIF Biological Term Annotations
Set type: biological term
Association: gene-biological term associations from literature-supported statements describing functions of genes
Measurement: association by literature curation

Genes (13):
- MIR217 (microRNA 217)
- MIR377 (microRNA 377)
- HOXA1 (homeobox A1)
- SIRT1 (sirtuin 1)
- MIR490 (microRNA 490)
- E2F3 (E2F transcription factor 3)
- MIR21 (microRNA 21)
- MIR137 (microRNA 137)
- MIR4792
- MIR196A1 (microRNA 196a-1)
- MIR363 (microRNA 363)
- KRAS (KRas proto-oncogene, GTPase)
- MIR196A2 (microRNA 196a-2)
